MP:0002204 abnormal neurotransmitter level
Mus musculus, Enrichr library MGI Mammalian Phenotype 2017

Set type: genes associated with a phenotype

Genes (19):
Dao, Aspa, Atp1a2, Celf6, Chat, Cpeb2, Ddc, Erc2, Faah, Gad2, Grid2, Kcnj6, Mecp2, Nr4a2, Rora, Slc18a2, Slc18a3, Slc6a3, Spr
